microRNA set: SNRPD2
Species: Homo sapiens
Database: miEAA, miRTarBase mature

microRNAs (4):
hsa-miR-484 hsa-miR-320a-3p hsa-miR-149-5p hsa-miR-296-3p
